Disease: dysostosis
Species: Drosophila melanogaster
Database: Alliance of Genome Resources disease annotations
Description: A bone development disease that results in defective ossification of bone.
Identifier: DOID:1934
Synonyms: dysostoses
Parent terms: is a bone development disease
Child terms with annotated genes: spondylocostal dysostosis (6); brachydactyly (11); acrofrontofacionasal dysostosis (1); acrofacial dysostosis (2); contractures, pterygia, and spondylocarpotarsal fusion syndrome (4); frontonasal dysplasia 1 (2); Cenani-Lenz syndactyly syndrome (1); Laurin-Sandrow syndrome (1); Klippel-Feil syndrome (2); synostosis (64); acrodysostosis (2); Rubinstein-Taybi syndrome (2); focal dermal hypoplasia (1); orofaciodigital syndrome (7)
Evidence codes: IEA electronic annotation

Associated genes (4):
- Ephrin (ephrin): implicated via orthology, IEA based on EFNB1 (Hsa)
- Klp64D (Kinesin-like protein at 64D): implicated via orthology, IEA based on Kif3a (Mmu)
- cv-2 (crossveinless 2): implicated via orthology, IEA based on BMPER (Hsa)
- ocm (over compensating males): implicated via orthology, IEA based on TBX15 (Hsa)

Further genes annotated to more specific terms (98):
IFT57, run, CG14020, tctn, RecQ4, BBS9, Pph13, Sec24CD, CG3294, RpS23, CG42366, Tm1, CG32425, sage, Chsy, nudE, CanA-14F, btl, Polr1C, opa, in, bnl, nej, Pdi, dpp,
Megf8, Tm2, ORMDL, loh, da, lili, HDAC6, Oseg6, twi, Nedd4, Cpr, Cdk7, Polr1A, dnc, IFT43, babo, IKKbeta, cher, ci, htl, fd19B, koko, Abd-B, Ror, Pp2B-14D,
Sf3b2, nAChRbeta1, hbn, Src64B, dmrt11E, RunxA, Dad, Doc3, Polr1B, Prestin, Galphas, Mhc, Dr, hh, CG4849, fng, Dhod, rempA, Mhcl, RabX5, tkv, Fas3, CG14543, RpS28a, Oseg1,
PIG-B, Ca-alpha1D, Smox, RpS28b, Src42A, Lrp4, Pka-R1, RpS28-like, por, Snoo, Rab23, Spx, Polr1D, Doc2, spdi, Axn, btn, RunxB, Oseg4, smo, Grip, Doc1, frtz
